# LINC02821

Organism: Homo sapiens
Source: Enrichr library lncHUB lncRNA Co-Expression
Set type: genes whose expression correlates most with the named gene across public RNA-seq samples
Resource: https://amp.pharm.mssm.edu/lnchub/

Genes (100):
ABCB11, ALDH1L1, ARHGEF4, BEST3, BICD2, BNC1, CCDC38, CCT6A, CDO1, CECR2, CERS3, CHI3L1, CIDEB, CNR1, CORO2B, CSRP2, CYP27C1, CYP8B1, DENND2A, DENND2C, DMRTA2, DPF1, DPF3, DPYSL5, DSC3,
DSG3, DUSP7, EGFR, EPCIP, EXTL3, FAM20C, FBXO45, FEZ1, FJX1, FNDC4, FOXG1, FSCN1, GAP43, GAS2L1, GDF1, GLDC, GPC1, GSDME, IL1RAP, IL36RN, KCNF1, KCNIP1, KCNK10, KCNMB4, KLHDC8A,
KLHL4, KRT14, KRT16, KRT6A, KRT6B, KRT6C, L3HYPDH, LRRC8A, LTB4R2, MAPK6, MAPKBP1, MICALL1, MRPS17, MT3, MTHFD1, PC, PDPN, PIPOX, PKP1, PLA2G5, PLEKHM2, POU3F2, PSPH, PSRC1, RNASE10,
SACK1C, SACK1G, SFN, SLC10A6, SLC16A1, SLC27A5, SOX15, SPATA22, SPOCD1, SPRR1B, TANGO6, TENM2, THSD1, TMIGD3, TMT1B, TPST1, TRIM35, TRIM9, TRPV3, TUBB2A, TUBB2B, VOPP1, WDR47, ZAN, ZNF713
